Organism: Homo sapiens
Source: miEAA, miRTarBase mature

microRNAs (102):
- hsa-miR-548az-5p
- hsa-miR-3175
- hsa-miR-20a-5p
- hsa-miR-4267
- hsa-miR-520d-3p
- hsa-miR-6720-5p
- hsa-miR-6511a-5p
- hsa-miR-508-5p
- hsa-miR-485-5p
- hsa-miR-3170
- hsa-miR-655-5p
- hsa-miR-6881-3p
- hsa-miR-6736-5p
- hsa-miR-665
- hsa-miR-4677-3p
- hsa-miR-1262
- hsa-miR-519d-5p
- hsa-miR-4438
- hsa-miR-1324
- hsa-miR-520a-3p
- hsa-miR-4649-3p
- hsa-miR-4731-5p
- hsa-miR-661
- hsa-miR-582-5p
- hsa-miR-6763-5p
- hsa-miR-6849-3p
- hsa-miR-4700-5p
- hsa-miR-8089
- hsa-miR-193b-5p
- hsa-miR-98-5p
- hsa-miR-2467-3p
- hsa-miR-101-3p
- hsa-miR-30a-5p
- hsa-miR-335-3p
- hsa-miR-6825-5p
- hsa-miR-3150a-3p
- hsa-miR-519d-3p
- hsa-miR-373-3p
- hsa-miR-17-5p
- hsa-miR-4423-5p
- hsa-miR-6512-3p
- hsa-miR-6884-5p
- hsa-miR-7160-5p
- hsa-miR-940
- hsa-miR-3929
- hsa-miR-302d-3p
- hsa-miR-20b-5p
- hsa-miR-6780a-3p
- hsa-miR-4793-3p
- hsa-miR-302c-3p
- hsa-miR-1343-5p
- hsa-miR-7703
- hsa-miR-939-5p
- hsa-miR-649
- hsa-miR-4722-5p
- hsa-miR-6807-5p
- hsa-miR-1910-3p
- hsa-miR-548t-5p
- hsa-miR-1827
- hsa-miR-6893-5p
- hsa-miR-30a-3p
- hsa-miR-4316
- hsa-miR-6501-5p
- hsa-miR-6808-5p
- hsa-miR-1294
- hsa-miR-766-3p
- hsa-miR-302b-3p
- hsa-miR-196a-5p
- hsa-miR-526b-3p
- hsa-miR-5690
- hsa-miR-30d-5p
- hsa-miR-93-5p
- hsa-miR-6776-5p
- hsa-miR-346
- hsa-miR-7155-5p
- hsa-miR-7151-3p
- hsa-miR-512-3p
- hsa-miR-6742-3p
- hsa-miR-335-5p
- hsa-miR-106b-5p
- hsa-miR-520c-3p
- hsa-miR-6855-5p
- hsa-miR-367-5p
- hsa-miR-744-3p
- hsa-miR-106a-5p
- hsa-miR-520b-3p
- hsa-miR-30e-3p
- hsa-miR-4257
- hsa-miR-3942-3p
- hsa-miR-4252
- hsa-miR-7111-3p
- hsa-miR-1267
- hsa-miR-4478
- hsa-miR-5589-5p
- hsa-miR-302e
- hsa-miR-142-3p
- hsa-miR-372-3p
- hsa-miR-30d-3p
- hsa-miR-4667-5p
- hsa-miR-4701-3p
- hsa-miR-520e-3p
- hsa-miR-302a-3p

microRNA set: NR2F6
